# INDATRALINE

Organism: Homo sapiens
Source: Probes & Drugs

Targets (19):
- SLC6A4 (solute carrier family 6 member 4): inhibitor; biochemical pActivity 8.31
- THPO (thrombopoietin): biochemical pActivity 4.9
- KMT2A (lysine methyltransferase 2A): biochemical pActivity 4.72
- MEN1 (menin 1): biochemical pActivity 4.72
- FTL (ferritin light chain): biochemical pActivity 4.45
- MTOR (mechanistic target of rapamycin kinase): cellular pActivity 4.73
- NFKB1 (nuclear factor kappa B subunit 1): biochemical pActivity 5.05
- MAPT (microtubule associated protein tau): biochemical pActivity 4.75
- SLC6A2 (solute carrier family 6 member 2): inhibitor; biochemical pActivity 7.74
- CYP3A4 (cytochrome P450 family 3 subfamily A member 4): biochemical pActivity 5.0
- CYP2D6 (cytochrome P450 family 2 subfamily D member 6 (gene/pseudogene)): biochemical pActivity 6.9
- LMNA (lamin A/C): biochemical pActivity 4.85
- CYP2C19 (cytochrome P450 family 2 subfamily C member 19): biochemical pActivity 5.0
- SLC6A3 (solute carrier family 6 member 3): inhibitor; biochemical pActivity 7.6
- PMP22 (peripheral myelin protein 22): biochemical pActivity 4.62
- GMNN (geminin DNA replication inhibitor): biochemical pActivity 4.95
- CYP1A2 (cytochrome P450 family 1 subfamily A member 2): biochemical pActivity 5.4
- CHRM1 (cholinergic receptor muscarinic 1): biochemical pActivity 5.65
- TP53 (tumor protein p53): biochemical pActivity 4.8
